Organism: Homo sapiens
Source: Probes & Drugs

Targets (4):
- AMPC: biochemical pActivity 5.3
- KMT2A (lysine methyltransferase 2A): biochemical pActivity 5.0
- LMNA (lamin A/C): biochemical pActivity 7.7
- IMPA1 (inositol monophosphatase 1): biochemical pActivity 4.4

Compound: PD230940
